# CCR6 chemokine receptor binding

Organism: Sus scrofa
Source: Gene Ontology annotations
Aspect: molecular function
Evidence codes: IBA biological aspect of ancestor; ISS sequence or structural similarity

Binding to a CCR6 chemokine receptor.

Genes annotated directly (4):
- DEFB4A (defensin, beta 1): enables, ISS; IBA
- LOC110257049 (beta-defensin 130B-like): enables, IBA
- LOC110257188: enables, IBA
- SPAG11 (sperm associated antigen 11): enables, IBA

Identifier: GO:0031731
Synonyms: LARC receptor binding
Parent terms: is a CCR chemokine receptor binding
